# KDM6A (lysine demethylase 6A) (part 4 of 4)

Organism: Homo sapiens
Source: TFLink, small- and large-scale evidence

Targets, continued:
MTMR14, TMEM101, SLC38A2, ZNF254, SCAPER, FAM110B, FBXO11, PTRH2, PGAP4, SETD6, NLK, DNAH6, ZNF396, TCF25, RABEPK, MORN5, H1-4, RABGEF1, HINFP, PTGDS, TRIR, MBOAT2, CCNQ, EEF1AKMT3, GALK1,
AK6, GLTP, ABCD1, TRIM23, DBF4B, GPKOW, TOMM5, ABCB7, RANBP6, ADPRHL1, XPA, ZNF891, E2F3, CTSH, NUP93, PDCD11, METTL2B, ISG20, SEC16A, EDEM2, CEP95, FUCA2, DHRS4, HIVEP3, MFAP3L,
ROM1, TLR9, RUNDC3A, CNOT9, CSF1R, FRS3, CMPK1, CSRP1, ZNF445, PDCD6IP, METTL13, USP44, PAPOLG, CYP4F3, SUSD4, TMEM259, HADH, AMDHD2, S100A13, KANK2, CFAP100, PGBD2, CTTNBP2NL, CSNK1G3, HSPB9,
ANKIB1, RASSF9, RPN1, KHK, ZNF563, SDHC, MSH6, PGF, KLHDC9, PCBP3, TBX6, TPGS2, AQP3, NEIL1, PRELID1, IGLV6-57, POFUT4, ARHGEF1, KATNBL1, UBXN6, PHIP, HIVEP1, BAG1, OGG1, SMC4,
RMDN2, SOCS2, TTC32, XRN1, BCKDHA, JADE2, ATAD3A, BPHL, UBALD1, KATNA1, HELQ, GNPDA1, APH1A, LIG1, DNAJB1, ENKD1, ZSWIM5, EIF3B, GPHRA, MED17, GPRC5C, LMBR1L, IARS2, PDCD6, TAP2,
ARRDC2, C1orf174, ZBTB16, BLOC1S3, DNAJC16, TBP, SEC24D, PSENEN, TRAV2, SEMA4D, MPV17, HABP4, SLC25A25, PLEKHA3, CCDC171, QPRT, DNAAF9, AP1S2, IDUA, BLMH, WDR59, RBM12B, SLC8A2, SNX27, MED6,
OVCA2, LRRC49, CFAP73, SUCO, ITGB3BP, SUPT16H, TMEM260, REP15, KDM4B, PRDX2, CALML4, MICU2, DLL4, HIC1, COA7, HAUS2, ZP1, UNKL, MRPS23, PCYT1A, DCAF7, COPS9, PCNX2, CEP68, OXA1L,
SLC35E2A, ABLIM2, ETFDH, KCTD1, MAP4, B4GALT3, SLC25A20, BET1L, DUSP5, PIP5K1A, POMZP3, VRK3, ZFAND2B, PARD6B, ZNF562, TPRKB, HHIP, UPF3A, DNAJC11, PADI2, ROPN1L, ARL6, TVP23B, ARHGAP1, ZNF470,
CLSTN3, TMEM106C, SACM1L, PIGK, TRABD2B, COQ4, SEC11C, SPATA17, MAPK8IP1, AIFM1, FAAP20, CAB39L, SH3TC1, CCDC174, CHKB, H2BC17, ATF7IP, BBS1, KIF9, FNBP4, PPP2R3A, ZFP3, CHUK, AQP11, NFIX,
UCK1, PEX26, MTCL1, ANO6, EI24, CCDC33, RPRD1B, ZNF23, DYNC2LI1, DYRK1B, SNX11, SPATA22, CNOT1, DVL3, HMSD, EIF3L, KLLN, PREB, ARID4A, ZNF425, MAP2K1, CBLN1, ATG14, PIMREG, KYAT3,
ADGRL1, WWP2, CDKN2C, TTC1, VTN, BEX2, DNAJC4, ANKRD1, EIF3J, FNDC11, MRFAP1L1, EPHX1, C2, CKAP5, PATZ1, PGAP1, SULT1A1, TTLL3, NDOR1, TMED8, SNX18, LRRFIP2, PRKACB, G6PD, ZNF418,
TWSG1, KANSL1, LZTFL1, HSPA6, MAG, RFXANK, RAB28, TSPAN9, NME5, MAF1, AVPI1, MAPKBP1, TNFSF4, EBI3, EID2, SLC25A35, IFIT3, IL15RA, ZNF117, CRY1, MAP2, COQ3, RPS26, E2F4, ZNF70,
SHOX2, PITPNM3, NOP9, MTG1, KNG1, YPEL2, PHTF2, SUGP2, IQCH, RPRD1A, IRAK4, GZF1, OMA1, ZDHHC17, MEMO1, PPP1R37, ATMIN, PCBP4, OGDH, MRPL47, ETS2, ADGRV1, RPS9, HSPBP1, ZNF695,
MRPS11, FBXW11, SACS, TNS1, ZNF284, NPAT, WDR36, TST, NT5C, ELOC, NKIRAS2, ZBTB10, ATP5MK, ZDHHC5, CHKA, ZNF75A, NOP10, KIAA0319L, ISOC2, UBIAD1, PRPSAP1, HIP1R, RPL10, UBAC2, NDRG4,
PLEKHJ1, CHEK1, CIDEB, TBC1D9, DCTN4, MICAL2, DPM1, SLC7A11, SMARCA2, LINS1, LY9, CA5B, WAPL, TBC1D8B, OSBPL9, UBR4, GPR68, GNPNAT1, B9D1, NR1H3, TACC1, CRYBG2, DKC1, MAP2K2, STAU2,
H2AC14, CCT6B, SYNGR3, SECISBP2, MOCOS, KRTAP10-4, CDK5RAP2, PAK5, DVL2, KCTD7, PPP1R35, PABIR3, SLC12A6, NUP50, KIAA1217, RASGRP4, DHRS4L2, HOXA7, ZNF420, PLOD2, RABGGTA, CHML, SLC29A1, HSD17B11, CCDC198,
ZNF611, DNAJA2, HSPA12A, NOTCH2, KCNN1, PIGW, DDX3Y, GMFB, DNMT3B, HSPH1, FARP1, RDH10, TDRD7, CTR9, ZER1, HPF1, RNASEK-C17orf49, ATP5PD, URB1, REPIN1, NCALD, CCDC107, MYBPC1, LMTK3, WNK1,
DNAH9, PPM1K, ALAS1, PPP1R1A, USP33, CELSR2, SLC6A12, SERPINE1, EVI5, YIF1B, RHBDF2, E2F1, CLCC1, NDUFB3, DENND1C, ADARB2, LATS1, MRPL17, ASCL4, IFTAP, RPA1, AIDA, KRR1, PPIL3, PPP2R2D,
XYLB, RBCK1, SCN1B, SLX9, DNMBP, GCDH, COLEC11, RMDN1, RAD51AP1, CCL16, IL7, SGK2, IL40, TELO2, LTBP4, KIAA1958, ZNF782, SF3B4, PEX11B, MSX2, ITGB1BP1, GBP2, TTLL6, C11orf87, CTU1,
MED26, ACTN4, RBIS, TPM4, SPATA20, LYPD6B, THOC1, H2BC21, CFAP69, MRPS16, HDHD2, PDHX, SMIM10L1, PITPNA, C6orf118, PCOLCE, ZNF419, NPPC, PPP4C, CCDC8, INPP1, ILRUN, USP28, H1-2, MAP3K10,
TPCN2, DYNC2H1, CYP2E1, ERG, THNSL1, PABIR2, C2CD2L, KIAA1143, CINP, PHF10, RHOT1, RPS24, BAG2, PDGFRB, XRCC5, ZNF737, TMEM161A, TMEM44, GALNT1, CYTH4, CDC42, EXO1, ADAMTS3, PADI1, LRATD2,
SFT2D1, MCRS1, CFAP96, TLL1, CYP17A1, ZNF446, POLB, CHN1, PSMB1, CAPN15, OCIAD1, ZDHHC3, P2RX1, MSANTD4, POLR2K, HDAC3, MIGA1, LAPTM4A, NBPF3, FKBP14, NSMCE1, ADAMTS1, CCDC110, MAL2, MBTPS1,
ERC2, CACHD1, CNBD2, SURF2, FST, PTGDR2, POT1, LAMB1, PTPRH, RBP4, TEX30, SYT3, YJU2B, BCL11B, KCNJ10, SPOUT1, FAM114A1, CCHCR1, PCNA, MET, RUSC2, MRPS33, WNT7B, C1orf50, ATP5MF-PTCD1,
SMPD2, SF3A3, GCFC2, SECISBP2L, DISC1, MMP23B, PRR13, CRPPA, CFAP210, KLHL25, FAM47E, PFDN1, MMD, THRAP3, IRX4, APLF, RBM28, TMEM41A, MOGAT3, GABARAPL1, CHEK2, EPB41L2, TAX1BP1, CGGBP1, SLC26A2,
BCL11A, VARS1, SAMM50, GATB, CTNND1, ANO3, ABCG2, NAP1L1, ZNF770, UBP1, SLC46A1, APOBEC3D, PRKN, HSPG2, TMEM252, FAM234A, ZNF518A, SEC14L2, MRPS17, BRPF1, NPEPPS, ZCCHC14, RCAN2, PPIE, LPP,
TLE6, RAD21, CD244, SPIN1, GNG4, TMC5, VCPKMT, GASK1A, KCNK1, RBM47, DUT, CTC1, CRLF2, LUC7L3, PEX12, TIMM23, RSL24D1, UFSP1, QTGAL, THTPA, STARD3, STARD5, DLX4, MED14, NSL1,
SBF1, PRCP, SMIM5, IGBP1, TMEM192, PDS5B, ALDH1A2, SETDB1, IFITM2, TMEM223, PRMT2IP, DNAJC3, GPC3, GAP43, S100A16, SPTLC1, SNX1, TIMM21, GOLGA7, DNLZ, FGGY, DYNLT3, HTR1A, UBB, CD300LB,
GCC1, CFAP20, ARMC2, R3HDM1, KLF4, TREX2, TUFM, FCHO1, CDK19, CTNNA2, TENT5C, IL12A, ABTB2, RABIF, HGS, RND2, WDR17, REXO4, CCSER2, MORN1, CSTF1, TMEM25, DNAJB11, JUND, CMSS1,
OXTR, BCO2, PRLR, CFAP157, GCSAML, ARL1, CDC37L1, CASTOR1, ZNF385A, OSBPL2, ODC1, SOCS5, SRBD1, LMBRD2, MGAT5, SDHAF2, KLHL23, RXRB, CEACAM19, NCOA4, SRC, MON1A, SPEG, WDR41, BRAF,
INAFM1, NOL12, TBC1D20, ZSCAN16, FTCDNL1, RNF24, KHDRBS1, FANK1, ACOX3, ATP5F1B, CLU, MAFG, PARK7, CCNE2, POLR1B, NINJ1, LDAH, SEC23B, GBF1, KRT10-AS1, UBE2B, OSCP1, NAE1, HERPUD1, SDAD1,
SNAI1, ST6GALNAC2, TSC22D2, LOX, ZEB2, DYM, TMEM179B, ZBTB32, TTI2, SNAPC2, YBX3, ZDHHC11, PPP1R21, MLST8, FAM228B, ARID2, SAXO6, ANKRD65, SSC5D, MGAT4A, TGM1, RB1, PI4KA, GZMA, PELP1,
CPLX1, EDEM3, SHISA2, C12orf43, TGFBR1, OSBPL11, CNTRL, SVOP, SP8, TOP6BL, BRME1, ASCL2, PHKB, DOLK, RASSF5, DNAJA3, ZNF177, VIPAS39, PPM1A, IBA57, CST9, PLCL1, FBXL14, EPHA5, RETN,
THSD1, AP1G1, B3GALT4, PGM3, ZNF17, CMPK2, PEX6, HADHA, MAF, STK26, MARS1, HES4, PCGF1, ZNF512, DCAF12, RNFT1, TOMM20, GUF1, TCF12, COX7B, NCAPG2, CPNE2, DHRSX, CLASP1, CYP2U1,
HINT2, MVB12A, NATD1, NDUFB5, TMEM237, TET2, MAP3K4, ALG12, CEMP1, BCAS1, MMP16, CR1, SH3TC2, DEGS1, TSNARE1, SCN3B, MCM9, IFRD2, CD79A, ANXA11, SNX7, TMEM258, C1QTNF6, ZMIZ1, FSTL5,
RAB5B, NRN1L, RABGGTB, SLC38A12, RPS25, MUC1, RAN, PTN, FXR2, ZNF629, LEMD2, CTHRC1, LRRC37B, XPO6, PLD6, ZNF226, PDSS1, MTBP, INKA1, DDX59, EGR1, LTBP1, NOC2L, LEPROTL1, ILK,
KCNC1, TMEM131, CLCN3, UTP4, EEIG2, RALGAPA1, DPY30, TMEM190, RNF4, BTBD16, TRIM3, GTF3C2, NIPBL, CEP152, SLC25A53, UBASH3A, AAAS, DHDDS, DDX24, CEP57L1, EMC9, NLRP3, FAM199X, TMCO1, RPS3A,
FXYD7, PIK3CA, ZNF79, RLIM, CES5A, PSMA2, STXBP4, C1QL4, TENM1, RTRAF, CNGB1, HM13, VPREB1, EMC3, HP1BP3, FUNDC1, LIMK2, PGLS, MYH14, SGO2, NDUFB1, TUBB3, THADA, TAOK3, PFDN2,
SERPINF2, CHRNA7, TUBGCP6, ANKLE1, AJUBA, ZNF764, RAP2C, SPINK4, FAAP24, HEMGN, DNAJC19, OSBPL8, ADAMTS2, H6PD, STK11, TRIM44, SRP19, ANKRD13B, AKNAD1, RGMB, UGGT2, ACKR2, OTUD5, SINHCAF, POLD1,
NAP1L4, ERP29, LIMD1, SLC66A1, CCDC77, ARFGEF2, RALGDS, HAAO, ATG13, ZNF566, BET1, MDH2, FANCD2, CILK1, METTL14, PPM1N, UCKL1, KCTD12, MOB3B, MRRF, KIF20A, BAALC, TOX4, CACNA1A, HGD,
TMEM11, PKN3, FAM161B, MYBL2, TTC31, GALC, NADK2, DOHH, RBM12, WDR83, NKAIN1, KDELR2, EPHB6, PDIA3, PPP1R42, RCAN3, KCNC3, GPR75, RUVBL1, ZNF704, TRDMT1, CAMKK1, FITM2, ATP7A, UBE2N,
AGRN, SLC6A9, USP45, DBNL, LYSMD4, KYAT1, RNF169, RALB, ZNF233, TDRD10, LRRC14, RAP2B, IRS2, ISCA1, ADH5, BSN, TESK2, FKBP9, MISP, ZNF740, PWWP2A, COX15, ZNF135, NSMCE2, ZNF493,
RBFA, HPR, NCOR2, PSMD14, ZMYM3, SLC37A1, HMGB2, MRPS28, PLIN3, TLR1, UBE2G1, ZNF200, RPP38, SARDH, SCML1, KDM3B, COL9A3, TMEM52B, ZNF528, RHBDF1, FBXO46, MOGS, TBL1X, KIF5B, ANTKMT,
CASP9, ARF6, ANXA2R, PET117, EHD1, ROGDI, ZNF875, FASTKD2, ELAVL4, GOLGA1, SPOP, PIWIL4, LETM2, KCNIP4, HYLS1, GARRE1, SPRING, RGPD8, MIPEP, IL16, MAX, ZWILCH, UBL7, POLL, AFG2B,
MOB4, TTC4, HNRNPC, TMEM167A, EIF4EBP1, FAM13B, KLHL9, COPRS, MAP3K1, CCZ1B, PLXNB2, PHLDA1, MYO1B, PSMA7, SRM, ZC3H10, SLC1A3, RNASEH2C, PTPN23, FGFRL1, AARS1, DYNLT4, TTC38, DDX52, ANGPTL1,
FYRD1, ZNF862, CT62, PTCD3, MAD2L2, TRPC1, PRELID3A, TTC23, MAN1A2, TMEM186, PCDHAC1, RXRA, NRXN3, ZNF431, RBM6, TCERG1L, NCOA3, BAZ2B, C2CD5, SNX24, ZFHX2, CNNM3, SPC24, THEM4, ANKUB1,
ABCB10, IQCN, EMP3, ODAD4, ZNF778, H3C1, CRTC1, EXD1, RHOG, TPT1, ABCA4, TIGAR, SMAGP, CHMP7, PAQR8, HDAC2, POLH, MAPK14, SLC50A1, MAST4, QKI, ALKBH7, TRMT10C, EIF3H, PDE7A,
TBX3, PRRC2A, RIIAD1, CWF19L2, TAB1, SERF2, EIF2B5, HGFAC, SQLE, RCE1, MC1R, ZNF280D, GPR39, GPX8, DAB1, THG1L, SLC10A7, SYMPK, NUDT16L1, NSD2, ANAPC11, SF3A1, CFAP99, PNMA8A, RREB1,
APOA5, GHRL, PARN, PROSER1, NCEH1, FTCD, SEZ6, AKIRIN1, PCM1, EIF2B2, PSMC5, SH3GL1, PPOX, THAP6, ARRDC1, DMTN, AIMP2, CYB5R5, MID1IP1, MSMP, VRTN, STPG2, INHBE, PAFAH1B3, SLC61A1,
ZNF230, KLF15, ZCCHC12, MZT2B, MED19, CYTH3, CDC34, PGM2L1, PUM1, FGFR1, ERLEC1, ROCK1, MTCH1, SERTAD3, MEX3B, FAM221A, CCDC92, IGF2BP3, SYT7, NFX1, POLDIP2, MAGEH1, TUSC2, AFAP1, P2RX5,
ATF6B, NUTF2, ERI2, TAFA4, MPHOSPH10, ASAP3, S100A2, HEBP1, IRAK1, ACYP1, CIZ1, CEPT1, TRMT112, PABPC4L, FAM131A, BTN3A2, SDHA, RC3H1, TWF1, KCNN3, SUGT1, NUDT16, BUB1, SPINT2, A2M,
MYLK, PACS1, PHYH, WDR13, EDC4, BBS4, TBX2, CD59, CLDN2, LUC7L2, NR1D2, NANS, PSCA, DDX18, FAXC, MIER3, PARD3B, PHF23, PLA2G4B, KLF11, RABGAP1, NDUFAF6, ZNF780B, XPO1, SERBP1,
SIDT2, MAP4K3, PITPNM2, EPM2A, H1-3, SYT12, FOSL1, KCTD19, MFAP4, C8orf33, SLC9A6, MORC2, SLC68A1, AFG2A, NDUFS4, KREMEN1, CNOT7, MBTD1, TIMP2, PLCD1, VPS37C, PGS1, SLC25A21, FAM182B, UBASH3B,
NME9, CPAP, CRYZ, TALDO1, NPM3, ALKBH1, CORO1A, ZNF491, SEMA5A, RPA2, MAN2C1, DDX10, SCAF11, IRX2-DT, STX8, IL17F, ADRA2B, SURF4, FUS, MED15, NECTIN4, TRPC4, EPSTI1, PLSCR4, BZW1,
TAB3, C6orf52, PABPC1, MIS12, LSM6, TCP11L1, S100A11, COASY, TSKU, LTV1, IFT25, PPID, ZNF3, TAF11, C15orf40, GSTM2, ENGASE, ARGLU1, TRIM15, C1orf159, SLC66A2, GEMIN2, STX2, ASS1, CNGA1,
ZNF37A, PSMD12, SPN, FGF8, SOS1, CATSPERD, RNF167, RAPGEF1, ZNF829, CARD10, MTF1, FH, ADGRG6, CSNK1E, TTC22, ST3GAL5, TRIM33, MSRA, UBQLN2, PRPF6, CHI3L2, CCNJL, PHLPP1, ZNF598, ATG16L1,
HDGF, DOCK4, CFAP90, NCBP2AS2, CALR, NYNRIN, SLC7A2, EEF2KMT, PHF19, CCDC138, EPRS1, VPS4B, APOBEC3C, NOL10, SLC35B4, SOCS4, ZFP36, ZYG11A, POLI, BRINP2, FXN, POLR3D, RAB23, SATB1, EP400,
ZFAT, FAM174A, DGKB, RFC2, NRARP, MED8, ENHO, CNNM4, CLDN19, ERICH1, SYP, SERHL2, MCEE, ITPKB, CNIH1, TLCD4, ARMC12, KNDC1, DNAJC17, FCF1, TBCE, XPOT, DNAJC18, HMGN2, ANKRD22,
STUM, CDHR2, SLC9B2, TERF2IP, RUMY2, TMPRSS13, MEPCE, MORN2, CGRRF1, POFUT2, HMGCLL1, ABCB6, MARCHF4, HEATR3, SIKE1, ARHGAP42, HBS1L, KLHL20, GAS1, RNF145, ZNF585A, SFT2D2, CACUL1, FOXD1, TEF,
MIB2, HYKK, GCSH, ZKSCAN5, TRAPPC6B, BRMS1L, ZNF326, METTL26, SNF8, RPS10-NUDT3, DNAAF1, TMEM138, PCDH19, KMT2C, STRN, SYK, CIB4, MMRN2, POGLUT1, CTDSPL2, SETD5, MORF4L2, ING3, ZNF45, ACTN3,
EIF2AK3, ALG11, SLC9A5, NFIL3, VPS13B, LRCH4, FLVCR1, SNPH, SMO, G6PC1, PHF6, RBM10, ZNF285, ACSS2, PPP1R13L, THAP8, CABLES2, NFKBID, DRAM1, TSLIG3B, SPOCD1, MLLT6, BUB1B, ZNHIT6, DHX15,
CFAP45, MR1, CDH1, SLC25A33, RPL18, ABCA3, DDX17, DDI2, TMEM267, WBP2, GRAMD4, SFXN2, SLC7A5, PRADC1, LRIF1, BOD1L1, PRMT7, SF3B2, INPP5D, CCSAP, CRYGS, RAD23B, FN3KRP, NAAA, SHOC2,
MTHFD2, RESF1, BEX3, ZMPSTE24, TTLL5, CHGB, CBFB, JAML, GPC1, SLC38A7, ZMAT3, DNM3, FAM167A, ACOT1, GRIA2, ZSCAN31, SBNO1, TNKS2, MRPS35, MYO15B, R3HDM4, KDM7A, WDR18, TBPL2, KATNIP,
SMARCAD1, CALCB, MAD1L1, GOLT1B, PREX1, MYADML2, TMTC3, ALDH3A1, CMYA5, SKA2, ZNF439, BATF2, FCGRT, INPPL1, PTGES3, MFSD8, ASPH, LOXL2, ATG7, DPF2, STIMATE-MUSTN1, APPL2, HNRNPA1, MMS22L, MTERF4,
PPWD1, EXOC3, EID1, RBM3, BIRC2, RNF168, SLC51B, ETS1, MAPK8IP3, ZSCAN20, MARCHF3, IER5, GAS2L3, PINX1, PPIG, SUPT3H, CRTC3, PPM1G, CIB1, ARHGDIA, COQ8A, TCEA1, TYSND1, SELENOF, DENND11,
CEP44, DHRS13, PTGES2, CAMTA2, TMEM147, ADA2, GAPDH, ZNF346, WDR12, ATP6V0C, AP5Z1, CDC23, APC2, UQCR10, BAG3, GALNT17, KRTAP5-7, RMI2, ZCCHC17, NT5C1A, GTF3C1, EGLN3, TMEM210, HSPA1B, MRPS7,
ANGPTL2, BBX, ST7L, RAD9B, RBM14, PPAN, HYOU1, BRAT1, ULK4, RBM38, PTPRS, VPS45, ATP6AP1, PCGF6, EML3, PIGM, ZNF765, TSNAX, SGSM3, RADIL, P2RY2, UNC45A, C8B, ZIC2, KBTBD7,
SYNGR1, CCDC61, ZBTB14, FIBP, MITF, ARL2-SNX15, PGAP2, NECAB3, PMF1, PHC3, ZBTB3, TMX2, SP3, HPD, F2R, GPBP1L1, VPS26B, IKBKB, NDUFA7, KCP, DEPTOR, RACGAP1, SIPA1L3, CHFR, ACOT13,
PHF20, ACTR3, CTNNA1, GFI1, MTHFD1L, RAD50, TCAIM, KNL1, ZNF510, TRUB2, OSBPL6, IGF2R, GYPE, SLC35E1, TFCP2, LPXN, CEP135, SHISA5, TRIM4, MGME1, CHST11, ZNF316, CRLS1, TLX3, ARF4,
DYNLT1, JRKL, GRM2, TM4SF18, GPR137, SIN3B, MNT, CACNA1E, NRL, URGCP, PRPF8, PDE4DIP, DDHD1, BPNT2, UBE2K, LMNTD2, PAK3, OSGIN1, BTBD2, MAPK7, TUT4, ULK3, KCTD17, PRMT6, DNAL4,
ZNF428, TRAF3IP3, SVIP, SNRNP70, FIS1, ENDOD1, NKD1, DZIP3, MED20, SAXO1, KLHDC8B, C8G, ACP3, PMS2, STT3A, COP1, TREX1, TMEM52, HSD11B2, DPYSL2, C18orf54, VPS16, SLC6A13, NCAPH2, WDSUB1,
TRIQK, PRKRIP1, CDR2, FZD3, TM4SF4, TUBGCP5, NECTIN2, DNAH2, LIN7A, SLC5A9, PSPH, DSP, RNF170, SNX12, DUSP16, ATP6V0A2, TRIM46, RPRD2, OS9, VAPA, MCMBP, TTC16, RNF130, ACD, ALG10B,
APBB3, PLEKHA4, RPS6, FAH, GTSE1, TXNL4B, RARA, ZNF485, GPATCH2L, SPAG1, TRAP1, CCDC93, ZNF490, BDP1, CPSF7, GSTM1, MBTPS2, CAMK1, SCAND1, RANBP2, AP2B1, BEGAIN, IGDCC4, MAP3K9, CRACR2B,
ZMYND19, BHLHE40, SULF2, PNN, SLC75A1, ICAM1, DNAH3, RLIG1, UBE2T, ACSM1, PSMD4, FBXO17, MYBL1, BTN3A3, LRP10, PKP2, CHSY3, PWP1, TPGS1, TIMM13, UGCG, VWA5A, ZNF616, PHTF1, F7,
SMAP1, RRP1B, GNAI2, UPF1, ASB3, ATF1, NDUFS5, FOXA1, SDCCAG8, CARMIL1, ZNF639, ZNF407, CISD1, DENND10, SLC30A5, ENTR1, RPF2, TANC2, USP6NL, TIGD6, CFAP52, MRPS31, TMEM208, SLC35B1, SLC14A2,
FGA, ASF1A, SCD, CNIH4, ZNF649, MZF1, LMTK2, KISS1R, RGR, ST20, SLC4A7, NDUFC1, UBA1, TRIP12, TRIM10, AP5B1, SOCS3, ANKRD33B, ACBD6, ZNF622, PRRT1B, SFI1, PEX13, EFNA1, TRAPPC9,
CATSPERG, CRYAB, MTFR1, TENT4B, TSPAN33, ETNK1, GFUS, TMEM169, ETV4, ARMCX4, EFCAB12, TGOLN2, ATXN7, SPRYD4, RASGRF1, GNB1, NDFIP1, OASL, RRBP1, SERPINA10, ZNF615, ARHGEF25, SNRNP25, CDCA3, KLHDC4,
FABP3, ARMH3, IDH1, ORC1, CERT1, PRDM4, RAB10, SYN3, TREH, ZSCAN18, TNPO2, CEP192, EIF2AK2, SLC71A3P, GRAP2, NUDCD2, COA8, HACE1, LIN9, ZNF260, GMPR2, TJP1, TMEM160, ZNF277, KHDC1,
RPL39, NFIB, ARL3, MAPK1IP1L, BOD1, SOX11, PLEKHH3, PARL, CLPB, SLC5A6, IDH3A, SMIM30, COL1A1, STXBP1, TMEM184A, FREM3, CCNI, NEU3, CHURC1, RPS19BP1, RHOB, SLF2, CBFA2T3, ADAM22, IRF6,
PGK1, DNM2, DEDD2, PTPRZ1, LIMK1, AP1S1, IL18RAP, KANSL1L, RBAK, PEX16, MRPL38, CARF, FDPS, CCDC51, ZNF266, MRPL12, ENPP3, CRIP1, KLHDC3, RPAIN, AUP1, CRYBG3, SPSB3, KITLG, LGALSL,
OSCAR, TFB2M, PXDNL, TTC8, OLFM2, CHPF, WDR6, LMAN2L, GAS7, TAOK1, TIAM2, YWHAZ, SYCP2, AGK, NPR1, VMA22, TEX10, ASTE1, DENR, PPP2CB, TCOF1, DYDC2, SULT6B1, TOR1AIP2, UTP18,
TES, SLC41A2, CDC14A, SPG7, MAGI1, PRKAA2, FAM219A, PAM16, ASGR2, PPP6R3, BUD23, POLR3K, LYPD6, CDK5RAP1, REEP4, PEF1, PDE4C, ID3, MAPT, MAK16, ASXL2, CDC45, LMBRD1, METTL23, EID2B,
DIPK2A, WDR54, SMIM15, PSMC2, MAB21L4, RHBDD2, CNPPD1, PMEL, DUSP11, ISM1, GALNT12, MCM4, ZNF148, GTF2F1, DNAJC25-GNG10, ABLIM3, RALGAPB, DYNLT2B, CDC37, C22orf31, RUFY1, DGAT1, SLCO3A1, GORAB, KCNJ6,
GMNN, SIRT1, SAE1, TMEM171, ZNF286A, PTPN18, GATAD2B, FKRP, IFT70B, KRABD3, ZNHIT3, DHCR24, NTF4, SCG3, NAGPA, EFEMP1, AUH, APAF1, FBXO27, BAHD1, TSPAN2, UIMC1, PTRHD1, MED22, EXT1,
GEMIN4, DDX43, RAC3, CLDND2, TSC22D4, ZNF709, PWWP2B, PGAM1, AARSD1, CECR2, EFNB2, CITED4, IGSF9B, NUP62, UFD1, CISD3, TXNDC5, CMC4, EGR2, NR3C1, MRPL48, TMEM39B, STARD3NL, GAL3ST1, USP40,
SLC60A1, MYO7A, EBF1, C16orf86, ZNF329, RAPH1, RTN1, RAD51C, CKLF, CMTM8, PON3, IGFL4, ORM1, TBC1D30, DTL, IQANK1, SORL1, ZNF814, NCKAP5, TYK2, RBX1, CD276, CYREN, GRAMD2B, DNMT1,
ADAMTSL4, NT5M, ARHGEF40, RTN2, AQP7, FRMD8, ATPSCKMT, CLEC2D, TRPV3, PYM1, CLSPN, TOGARAM2, GRK2, PIGL, HLF, TMEM243, RHOQ, ARHGEF17, C1orf56, CKLF-CMTM1, EPHA2, SEC23IP, EMB, IRF2BPL, SNAPC5,
ARMC6, DSG2, TOP1MT, COA3, LOC441493, ASB9, SP6, TTYH3, METTL22, SUPT20H, ZPR1, NDC1, MRI1, ACTRT3, ST18, HSF2, USP46, SNX16, FAM120A, C8A, CCDC144A, SPA17, TTC12, CDK18, ZBTB8A,
SMC1A, EFHB, ZNF665, INTS6L, CASP3, ANXA2, PPARD, DYNLRB2, COXFA4L3, PLEKHG5, SCN3A, MDH1B, MTHFD2L, MADCAM1, MED30, CANT1, COPS8, ZHX1-C8orf76, TPPP, ECSIT, AMMECR1, MT-ATP8, HIF1A, RRP9, PGBD4,
HGSNAT, THBS3, MTMR3, TAF9, FABP5, AIFM2, CCDC136, SNAPIN, CEBPB, BPNT1, TRIP4, NAMPT, SYNC, DIP2A, RIBC1, RNF125, BAIAP3, ZNF697, PRMT5, UGT2B7, CLSTN1, RWDD3, UBXN1, TBC1D17, MATN1,
EHHADH, TIMM10, PIK3CD, PUS10, CDC42SE2, IKZF2, TSLIG1, PRDM11, UBE2L6, BAX, MYO19, COL7A1, EOLA2, BMP2, SERPINC1, ANAPC4, TMEM70, ZFAND2A, NDUFA3, NME1, EIF3M, METTL3, PIKFYVE, ATXN1, C20orf96,
LPCAT1, ZSCAN21, IFT172, COX6B2, EPPK1, POLR2A, CCP110, ATP6AP2, HEY2, IMPACT, CFAP95, ATP6V1G1, UBL3, RAB34, RIMS1, TBC1D13, OSBPL1A, MINDY1, CEACAM7, TMEM68, PLEKHA8, PINK1, TAF1, LAIR2, MX1,
ZNF732, FILIP1L, TMEM9B, CPN2, NME4, ASIC1, KAT8, TENM4, DOCK10, TRAPPC14, SLC47A1, SETD2, ZNF823, SEMA4C, MRPL27, TMEM205, SEH1L, ATAT1, GK, HNF4G, CLTCL1, SPEF2, AUTS2, STAG3, PRICKLE4,
ACADS, TECR, SLC2A13, FLT3LG, CAPN12, PAWR, DOLPP1, ACO1, EIF4E3, APC, OIP5, KANK3, DLL1, RNF216, DYNLRB1, SLC39A13, LRGUK, GBA1, REL, C1orf21, TUT1, VKORC1L1, DNMT3A, CAAP1, NEDD1,
PHLDB1, RBM15B, FBXO3, FAM53A, SLC48A1, CIART, KMT5B, KRT7, PIP4P2, SRFBP1, ARL14EP, CYP2B6, MAST3, ZNF630, SLC35D2, KIF13B, BCL6B, NUP107, PTPRN, LEKR1, ESRP2, PLSCR1, PHLDB2, TMED3, TRBV27,
TCF3, B4GAT1, COL4A5, TRIM62, ZNF404, TARS1, SLC38A10, MAZ, CA1, FHOD3, CD86, IQUB, AEBP2, PHOSPHO1, SETX, SCNN1G, SERPINH1, GPRIN2, ZNF567, ENTPD2, PLK1, PITPNB, BCAM, SLC25A11, FEM1C,
SLC29A2, S100A10, FRA10AC1, PTPN6, SRSF5, CLN5, CXCR4, TET3, ALAD, RNF181, LENG1, SPESP1, PLK2, RGS3, SH3YL1, SMIM10L2B, CCDC146, ZNF273, SCHIP1, SCAI, ANKRD13D, KYNU, SIGMAR1, ZNF606, FZD2,
KIF1B, TXNL4A, TEX9, FCSK, CYP4F11, CIMAP1C, SIK2, FRAT1, PRR5, GALNT8, NDUFA13, TUBA4A, ENSA, DESI1, POU2F3, PRDM9, TPRG1L, ALG8, CHCHD6, POLN, REV3L, NISCH, GYS1, ANKLE2, SLC37A3,
UXT, PIK3CG, RTKN2, MBD2, BABAM2, WDR55, MRPL50, PACC1, SLC41A3, AK3, SPC25, MAGED1, ARFGEF3, NAT16, PDIA6, STAT5B, PPP1R15A, LYRM7, SNX8, ZNF222, ABHD14A-ACY1, CACNA2D1, CCNA2, TSG101, COX6A1,
VAMP3, PGM2, CANX, SRRM5, DUSP29, IPO9, DLGAP5, TNNT1, ZSCAN32, WDR1, KLHDC8A, SHMT2, SLC35D1, ZSCAN30, FAM187A, TPP1, PIK3CB, KIF15, MAP3K13, DNM1, F11, TFB1M, EIF2D, SVBP, TEKT3,
EIF2S1, CD151, EEF1AKMT4, BTF3, SQSTM1, VMA12, PATL1, INCA1, SEC14L5, C1RL, MPDU1, SBK1, ZNF749, GPER1, LOC102724594, DNAI4, ANXA9, SLC38A6, CNNM2, CAPN10, SYF2, ZNF524, UGP2, CRYBG1, SAV1,
NIN, PRRG4, MAT1A, RAB13, INSR, MRPS2, ZSCAN9, CDK8, USP53, ACADM, ULK1, WARS2, LRP12, SPOPL, SIAH1, POLK, LCP1, RARG, TAF5L, SHLD2, SLC7A1, SLC16A1, RSPRY1, ARL4A, PICK1,
TMF1, TINF2, CCNT2, PPP5C, TMEM69, RFX4, PPP1R10, PKP4, HBEGF, TSNAXIP1, COTL1, SCAMP4, LONRF1, UBXN4, ZNF304, PATJ, VPS8, FBXO31, ZBTB40, GDPD2, ZNF268, EIF2S3, KRAS, SRCAP, CD74,
DHX35, HPN, CLEC12A, ELP3, GALK2, LSM2, RAB20, OLA1, TRA2B, POLR3G, CMTM4, BEND6, ZNF438, MTFR2, LRIG2, LSM1, PARP1, ABHD17B, SLC25A51, OTX1, NDUFV2, ARL8B, RNF11, FBRS, TDRP,
GNB5, FAM217B, SMYD3, CHIC2, GTF3A, MANEAL, LYL1, ZSWIM1, MOCS3, APLP1, TATDN3, MAP3K5, RAP2A, XKR5, GUCY1B1, PCBP2, TOE1, PAK1IP1, NLRP1, ZNF557, MAPKAPK3, HMGXB3, MEN1, DYNC2I1, CAPSL,
PSRC1, CAVIN1, SLC44A2, RNASEK, CCDC122, PPP1R13B, SRSF6, RAD51AP2, HYCC1, ZNF138, CD320, PSMD7, FAM169A, IMMP1L, SCFD2, LOC730098, UHRF1, MYOF, TNPO1, L3MBTL4, CYP4B1, MRPL16, SACK1G, USP54, H2BC4,
EIF1B, CEBPG, GEN1, PTK2, ENTPD4, SSX2IP, TUFT1, DEK, ZNF680, DIP2B, ADCY9, ISL2, COPS2, CTTNBP2, AFF4, SLC30A6, RTN3, DDAH2, E2F2, CD226, DNAJC24, NQO1, FBLIM1, MON2, EPM2AIP1,
POP4, CBX8, NTAN1, PDCL, CYB561, SP2, DHCR7, PDGFB, SEPTIN1, GLIPR1L1, POM121C, EMP2, HAUS5, FANCD2OS, SLC26A11, RNF224, ZNF112, ZDHHC24, DUS4L, C19orf48P, ZBTB37, DPH7, CPNE3, PPFIBP1, PIP4K2C,
PAN3, GGA2, PDLIM1, CRIPT, CER1, ZNF174, ZSCAN23, EEA1, CCDC42, ACAD10, GNMT, TRIM52, H2AC6, FZD5, PBXIP1, PHKA2, TASOR, ST6GALNAC6, FTL, KIAA0319, ACAT2, NHERF1, VDAC1, ATXN7L3B, PCNX3,
GAA, RBMX, CDKN2B, CPEB3, GNAQ, SACK1A, BTG1, MUL1, CEP97, MYT1L, ITGB7, ECH1, DENND3, TP53INP1, ABHD13, WDR90, FBXW2, CCDC87, SAMD4A, LGALS2, CDC50A, IMPDH1, LRRC9, ST3GAL3, CXXC1,
SCOC, ARID1A, ANKRA2, STRADA, BRSK2, NUAK2, EIF2B4, FLAD1, UBE2J2, ZNF436, TEX38, SPACA9, ITGA4, SCAF4, CALM3, ZNF536, MYLK3, PALM3, CFAP77, TPST1, ATAD3B, U2AF2, TMEM120A, GTPBP8, THAP4,
CHRAC1, IFT57, DDX49, IPO8, ARL2BP, PSME4, IDI1, E2F5, CENPX, GRN, TIFA, OR10T2, SLC25A42, TNFRSF10B, RAB12, PLEKHF1, TBC1D32, COQ10A, AKR7A2, ZNF581, HLA-DRB1, GMCL1, MYO9B, AGPAT4, SMIM24,
ZNF610, RWDD2B, SLC22A2, ACVRL1, SERGEF, RNF19A, LDHB, IFT20, APOC4, SCRN3, ITGB4, MICOS10-NBL1, C22orf46P, ZNF232, DCUN1D4, COMMD2, ARHGEF38, SEPTIN11, INO80C, TEDC1, RAI14, SUOX, ZNF311, FIRRM, TTC21B,
MED23, CAPN14, ARL15, EGR4, VPS4A, METAP2, PDLIM3, IGLV9-49, FAM229A, LOC102723971, METTL24, QTRT1, CEP72, C2orf76, FRS2, CCDC80, JMY, TMEM213, CFAP53, PODXL, CDH24, PRPF19, RHOJ, APOC1, PHAX,
STRIP1, ESPL1, USH2A, RSRC1, PTGR2, USB1, CLN8, UBE2I, CDV3, AIP, STKLD1, TMTC2, FBXL4, CCDC74A, TAF7, AGAP1, YIF1A, EXOSC5, CCDC85A, FUT6, ZNF76, HDDC2, VNN3P, RYR2, RRAGC,
ARHGAP22, PITPNM1, SULF1, GJB1, TBC1D25, SEMA6C, ACSM2B, FOXA3, EIF2AK1, PLPP5, TRAPPC3, RNF152, FAM171A2, KSR1, RTEL1-TNFRSF6B, S100A12, PLEKHM3, ARAP1, TMEM86A, ZNF543, TFR2, PYGL, IKBKG, TMEM161B, RPL26,
POLR2F, SYS1, SOD1, NME7, GTF2IRD2B, DLX2, ELOVL6, OAS1, SEC24C, XRCC6, POMGNT1, PRKAR2B, CCDC112, RBPJ, MRTFB, PSPC1, ANXA4, TRIM59, CDCA4, PSTK, ALYREF, NBPF9, NAALAD2, TMCC3, SNX13,
IL10RB, ZCWPW2, TRMT10B, RBM27, HSH2D, GMPS, PANX1, CCDC192, TAF1A, ZFPL1, LZTR1, ESCO2, PSMD5, PROSER3, DRC9, SASH1, FGD6, PRAG1, LYZ, SPCS3, PSMD13, SAP30BP, ZNF879, AMPD3, SPAG16,
LRRC28, SLC8A1, SPPL2A, PIGA, GABARAP, GAD1, DNASE2, C5orf34, SLC71A1, LHX2, MCM7, PCSK9, ATP1A3, ZMYM6, SYT17, AMACR, RAB37, MBL2, PAIP1, ZNF644, TSPAN19, OSM, SMYD4, HILPDA, VPS9D1,
MSANTD2, HMOX1, RPS19, ARSK, PLXNB3, THAP12, ATP2C2, REC8, NECAP1, SEMA6B, ZSCAN2, ZDHHC4, AP4M1, DNAJC25, CD22, TAF1D, C9orf85, ABI1, FBXO28, SUPT4H1, USP22, EMILIN1, S100PBP, JAG2, HTR5A,
COMTD1, MEAK7, CLTB, FAM50B, EXOC1L, ACOXL, CLDND1, MRPS18C, ADD1, LAS1L, DIS3L, PRSS22, NHEJ1, MARCHF8, ROBO3, EPB41, HERPUD2, STX12, TGIF2-RAB5IF, AHSA1, WBP4, C1GALT1, YKT6, CDKN3, PTAR1,
ZSCAN1, CEP85L, SAFB2, FCHSD1, GPR27, SNRPD1, TIGD7, ATP6V1F, CHMP2B, SP5, PIK3IP1, RASAL2, HIF3A, SRGAP1, MAGED2, HMGCL, VAC14, KCNH6, SLC25A5, UQCC4, ADAMTSL1, ZDHHC1, DLX6, ZFP62, STX18,
TMEM131L, CACYBP, KCNMA1, ZFYVE21, TSEN54, C19orf73, ABCC9, PFAS, RTTN, ADCK1, CORO1B, NAA15, THAP1, RPS28, CHRNA1, MUTYH, MRPL37, VEGFA, LSM12, YEATS4, CS, DTX3L, CRADD, AJAP1, TMX3,
MT-ND2, NR2C2AP, NFKBIL1, SIGLECL1, USO1, AP5S1, SELENOI, PVRIG, ANKRD13C, KIF18A, BMF, CCDC14, ANAPC5, SMNDC1, TANC1, C7orf25, PURG, PNKP, AGFG2, RAB27A, CAPN9, SNN, TSHR, WDR20, TLNRD1,
TMEM216, ENAH, HADHB, ERF, CARD19, ZFP36L2, CIMIP1, PTPRF, PLEKHH1, HEG1, CES1, HSPA14, PDE4A, BNC2, UTS2B, SLC39A1, RNF7, GLUD1, ZFAND1, RHOF, ACVR1, KCNH3
